Organism: Homo sapiens
Source: Harmonizome dataset DisGeNET Gene-Disease Associations
Set type: disease
Association: gene-disease associations curated from genetic association studies
Measurement: genetic association by data aggregation from genome-wide association and other genetic association studies

Genes (12):
- AKR1C2 (aldo-keto reductase family 1 member C2)
- BCL2 (BCL2 apoptosis regulator)
- AR (androgen receptor)
- SLCO1B3 (solute carrier organic anion transporter family member 1B3)
- ZNF367 (zinc finger protein 367)
- KDM1A (lysine demethylase 1A)
- AKR1C3 (aldo-keto reductase family 1 member C3)
- ZNF217 (zinc finger protein 217)
- CENPK (centromere protein K)
- ASF1B (anti-silencing function 1B histone chaperone)
- CD46 (CD46 molecule)
- TRIM24 (tripartite motif containing 24)

Gene set: Prostatic Cancer, Castration-Resistant
Link: https://www.disgenet.org/browser/0/1/0/C3658266
